translational initiation
Gallus gallus, Gene Ontology annotations

The process preceding formation of the peptide bond between the first two amino acids of a protein. This includes the formation of a complex of the ribosome, mRNA or circRNA, and an initiation complex that contains the first aminoacyl-tRNA.

Identifier: GO:0006413
Synonyms: translation initiation
Parent terms: is a metabolic process; part of translation
Child terms with annotated genes: cytoplasmic translational initiation (25); mitochondrial translational initiation (2)
Aspect: biological process
Evidence codes: IBA biological aspect of ancestor; IEA electronic annotation; ISS sequence or structural similarity

Genes annotated directly (3):
- EIF3H (eukaryotic translation initiation factor 3 subunit H): involved in, IBA; ISS
- EIF3E (eukaryotic translation initiation factor 3 subunit E): involved in, ISS; IBA
- EIF3L (eukaryotic translation initiation factor 3 subunit L): involved in, ISS; IBA

Genes annotated directly: involved in, IEA (21):
- A0A8V0X4N2
- A0A8V0X7S3
- DENR (density regulated re-initiation and release factor)
- DHX29 (DExH-box helicase 29)
- DHX33 (DEAH (Asp-Glu-Ala-His) box polypeptide 33)
- EIF1 (eukaryotic translation initiation factor 1)
- EIF1AD (eukaryotic translation initiation factor 1A domain containing)
- EIF1B (eukaryotic translation initiation factor 1B)
- EIF2B3 (eukaryotic translation initiation factor 2B subunit gamma)
- EIF2B4 (eukaryotic translation initiation factor 2B subunit delta)
- EIF2B5 (eukaryotic translation initiation factor 2B subunit epsilon)
- EIF2D (eukaryotic translation initiation factor 2D)
- EIF2S2 (eukaryotic translation initiation factor 2 subunit beta)
- EIF3I (eukaryotic translation initiation factor 3 subunit I)
- EIF4E (eukaryotic translation initiation factor 4E)
- EIF5 (eukaryotic translation initiation factor 5)
- EIF6 (eukaryotic translation initiation factor 6)
- LARP1 (La ribonucleoprotein domain family member 1)
- MTFMT (mitochondrial methionyl-tRNA formyltransferase)
- MTIF2 (mitochondrial translational initiation factor 2)
- MTIF3 (mitochondrial translational initiation factor 3)

Genes annotated directly: involved in, IEA; IBA (7):
- EIF1AX (eukaryotic translation initiation factor 1AX)
- EIF2A (eukaryotic translation initiation factor 2A)
- EIF3B (eukaryotic translation initiation factor 3 subunit B)
- EIF3F (eukaryotic translation initiation factor 3 subunit F)
- EIF4E1B (eukaryotic translation initiation factor 4E family member 1B)
- EIF4E2 (eukaryotic translation initiation factor 4E family member 2)
- EIF4E3 (eukaryotic translation initiation factor 4E family member 3)

Genes annotated directly: involved in, IBA; IEA (7):
EIF4G1, EIF2B2, EIF2B1, EIF3K, EIF2S1, EIF3D, EIF3G

Genes annotated directly: involved in, IBA (4):
- EIF4G2 (eukaryotic translation initiation factor 4 gamma 2)
- EIF5B (eukaryotic translation initiation factor 5B)
- ABCE1 (ATP binding cassette subfamily E member 1 (L blood group))
- EIF4G3 (eukaryotic translation initiation factor 4 gamma 3)

Further genes annotated to more specific terms (7):
EIF2S3 EIF3A EIF3J EIF3M EIF4A2 MCTS1 MIF4GD
